Retinoyl b-glucuronide
Homo sapiens, Harmonizome dataset HMDB Metabolites of Enzymes

Link: http://www.hmdb.ca/metabolites/HMDB03141
Set type: metabolite
Association: protein-metabolite associations by manual literature curation
Measurement: association by literature curation

Genes (19):
- UGT1A7 (UDP glucuronosyltransferase family 1 member A7)
- UGT2B10 (UDP glucuronosyltransferase family 2 member B10)
- UGT2B4 (UDP glucuronosyltransferase family 2 member B4)
- UGT2B11 (UDP glucuronosyltransferase family 2 member B11)
- UGT2B15 (UDP glucuronosyltransferase family 2 member B15)
- UGT1A6 (UDP glucuronosyltransferase family 1 member A6)
- UGT1A3 (UDP glucuronosyltransferase family 1 member A3)
- UGT2A3 (UDP glucuronosyltransferase family 2 member A3)
- UGT1A8 (UDP glucuronosyltransferase family 1 member A8)
- UGT2B7 (UDP glucuronosyltransferase family 2 member B7)
- UGT2B28 (UDP glucuronosyltransferase family 2 member B28)
- UGT2B17 (UDP glucuronosyltransferase family 2 member B17)
- UGT1A5 (UDP glucuronosyltransferase family 1 member A5)
- UGT2A1 (UDP glucuronosyltransferase family 2 member A1 complex locus)
- UGT1A4 (UDP glucuronosyltransferase family 1 member A4)
- UGT1A1 (UDP glucuronosyltransferase family 1 member A1)
- GUSB (glucuronidase beta)
- UGT1A10 (UDP glucuronosyltransferase family 1 member A10)
- UGT1A9 (UDP glucuronosyltransferase family 1 member A9)
